# hypermanganesemia with dystonia 2

Organism: Danio rerio
Source: Alliance of Genome Resources disease annotations
Evidence codes: IEA electronic annotation

A hypermanganesemia with dystonia that is characterized predominantly by loss of motor milestones in the first years of life and has material basis in homozygous mutation in the SLC39A14 gene on chromosome 8p21.

Associated genes (1):
- slc39a14 (solute carrier family 39 member 14): implicated via orthology, IEA based on SLC39A14 (Hsa)

Identifier: DOID:0080537
Synonyms: HMNDYT2
Parent terms: is a hypermanganesemia with dystonia
